Set: Hereditary Renal Cell Carcinoma
Species: Homo sapiens
Database: Harmonizome dataset DisGeNET Gene-Disease Associations
Link: https://www.disgenet.org/browser/0/1/0/C2608055
Set type: disease
Association: gene-disease associations curated from genetic association studies
Measurement: genetic association by data aggregation from genome-wide association and other genetic association studies

Genes (8):
CBLL2, CXCL14, FHIT, FLCN, MET, MUL1, PRKN, RNF139
